# PD138901

Organism: Homo sapiens
Source: Probes & Drugs

Targets (4):
- CAVIN4 (caveolae associated protein 4): covalent
- MURB: covalent
- MURD: covalent
- MURE: covalent
